Organism: Homo sapiens
Source: ChEA3, GTEx co-expression library
Content: the 300 genes whose expression follows the factor's most closely across GTEx samples

Co-expressed genes (300):
MROH8, PJVK, GRK4, CATSPERE, STKLD1, TCAM1P, IHO1, CCDC87, C2orf42, PFN4, C16orf95, C1orf56, LCA5L, EXD1, INCA1, DPY19L2P2, CCDC158, GKAP1, HSF2BP, ABHD1, TPTE2, ZFAND4, EFCAB6, C9orf43, SHCBP1L,
TULP2, LRRIQ3, TEX30, TTC21A, KDM4D, ZNF541, RBMXL2, NKAPL, SPATA31D1, YBX2, PCSK4, MARCHF11, OR2H1, C16orf90, FAM186B, ELP5, MEIOC, MOV10L1, PCM1, ZNF473, SLC9B1, NUTM1, MAEL, AURKC, HORMAD2,
NUP210L, CHCT1, CATSPERG, C1orf167, CCDC38, PHF7, ACRBP, LEF1-AS1, DNAAF8, SPDYA, WDR87, BTG4, LINC02901, C16orf96, CATSPERT, FBXO24, LRRC27, BOLL, TBL2, SPACA1, PIH1D2, ABCA17P, ZPBP, PIAS2, KRABD1,
HSF5, USP29, CCDC116, SLCO6A1, ERVW-1, RNF32, ZPBP2, RGPD3, FKBP6, CALR3, WDR62, KLHL10, DNAJC5G, FAM221B, ODF2, SRRM2-AS1, PCYT2, SPATA33, TTLL13, RFPL3S, MARCHF10, ATP1A4, RGSL1, CCT6B, SPINK2,
ACRV1, DSCR8, SCAND3, CCDC27, ADCY10, FAM217A, DEUP1, LRWD1, DDX20, LINC00661, AGBL5, FAM225A, ATP8B5P, CCDC89, SMG7-AS1, STPG3, DRC5, TBC1D28, COX8C, SYCE2, MISFA, FBXW5, FNDC11, CPA5, SEPTIN12,
DRC10, C11orf65, TPD52L3, ADAM32, PAPOLB, SYNGR4, BOD1L2, SLC6A16, DNAH8, ADAD2, SOX30, LINC01206, DDX4, EFCAB5, SPATA22, SPATA24, CATSPER4, HDGFL1, GOLGA2P9, ADAM2, SPATA31F1, ZC2HC1C, TCP10L, ERICH2, CCDC136,
CFAP184, ZC3H14, BRDT, WBP2NL, IL13, SPATA7, TEX56P, PRPS1L1, LDHC, LINC00654, LINC00930, KCTD19, RNF148, IZUMO4, GLB1L, EID3, ROPN1, ALKBH7, MROH2B, DNM1P46, SPESP1, LYZL4, LINC00837, ZMYND10, RNF17,
GGA1, SPACA3, IQUB, AGBL3, CCDC42, DDI1, CIBAR1, DSCR9, LINC01191, SYCE3, RGS22, PABPC3, CCDC110, LRRC74A, IRGC, ZNF829, ZC3H11D, DRICH1, SAYSD1, SPATA8, GARIN5B, CFAP97D1, TEX38, TDRD10, RPL10L,
C1orf94, ADAM29, CCER1, LYZL2, FER1L5, SPATA31G1, KRT18P55, KASH5, STAG3, DYDC1, MYCBPAP, RSPH6A, ACR, ZBTB20, LRRC36, TEKT3, PROCA1, TBATA, TSACC, LINC01304, GTSF1, PPP1R2B, SPACA7, FIMP1, SPATA31D3,
LINC01095, ZNRF4, PPM1G, FAR2P1, ACTL7B, SLFNL1, TCP11, IFT122, CCDC182, CATSPER3, PDHA2, RUVBL2, GPR135, MORC2-AS1, REC114, CNBD2, CCDC185, LEKR1, COX6B2, SUN5, TSGA13, CCDC150, GK2, MRGBP, TMEM270,
CIMIP4, ADAM30, LINC01606, CSMD2-AS1, CPEB2-DT, GOLGA6L7, LINC01015, ACTRT2, ACTRT3, LYZL1, ADAD1, LIAT1, GARIN1B, ALKBH3-AS1, BSN-DT, PWRN2, UBL4B, FAM186A, IFT88, ADAM18, NT5C1B, LINC01471, ERICH6, STK31, DMRTB1,
PHACTR2-AS1, TSBP1, TMCO2, EQTN, SUN3, SAMD15, FAM228A, CCDC7, TERB1, TMEM225B, TTC29, MEX3B, COX7B2, DUSP15, TKTL2, REXO5, SRRM5, TSKS, TMEM239, RNF113B, PRKACG, AXDND1, FOXN4, SMKR1, RGPD4-DT

Transcription factor: ZNF546 (zinc finger protein 546)
